Organism: Rattus norvegicus
Source: SMPDB, Enrichment Map gene sets
Note: members projected from human orthologs

Genes (29):
- Atp1a1 (ATPase Na+/K+ transporting subunit alpha 1)
- Atp1a2 (ATPase Na+/K+ transporting subunit alpha 2)
- Atp1a3 (ATPase Na+/K+ transporting subunit alpha 3)
- Atp1a4 (ATPase Na+/K+ transporting subunit alpha 4)
- Atp1b1 (ATPase Na+/K+ transporting subunit beta 1)
- Atp1b2 (ATPase Na+/K+ transporting subunit beta 2)
- Atp1b3 (ATPase Na+/K+ transporting subunit beta 3)
- Clcnkb (chloride voltage-gated channel Kb)
- Fxyd2 (FXYD domain-containing ion transport regulator 2)
- Nr3c2 (nuclear receptor subfamily 3, group C, member 2)
- Scnn1a (sodium channel epithelial 1 subunit alpha)
- Scnn1b (sodium channel epithelial 1 subunit beta)
- Scnn1g (sodium channel epithelial 1 subunit gamma)
- Slc12a1 (solute carrier family 12 member 1)
- Slc12a3 (solute carrier family 12 member 3)
- Slc12a6 (solute carrier family 12, member 6)
- Slc14a2 (solute carrier family 14 member 2)
- Slc1a1 (solute carrier family 1 member 1)
- Slc22a2 (solute carrier family 22 member 2)
- Slc22a6 (solute carrier family 22 member 6)
- Slc38a4 (solute carrier family 38, member 4)
- Slc3a1 (solute carrier family 3 member 1)
- Slc3a2 (solute carrier family 3 member 2)
- Slc6a20a (solute carrier family 6 member 20a)
- Slc7a5 (solute carrier family 7 member 5)
- Slc7a6 (solute carrier family 7 member 6)
- Slc7a7 (solute carrier family 7 member 7)
- Slc7a8 (solute carrier family 7 member 8)
- Slc7a9 (solute carrier family 7 member 9)

Pathway: Amiloride Action Pathway
Identifier: SMP0000133
